PDHB
Homo sapiens, miEAA, NPInter mature

microRNAs (125):
- hsa-miR-567
- hsa-miR-132-3p
- hsa-miR-143-3p
- hsa-miR-571
- hsa-miR-1284
- hsa-miR-1294
- hsa-miR-1264
- hsa-miR-195-3p
- hsa-miR-544b
- hsa-miR-633
- hsa-miR-493-3p
- hsa-miR-523-3p
- hsa-miR-135a-3p
- hsa-miR-153-3p
- hsa-miR-301a-3p
- hsa-miR-137-3p
- hsa-miR-98-5p
- hsa-miR-95-3p
- hsa-miR-518f-3p
- hsa-miR-631
- hsa-miR-519b-3p
- hsa-miR-16-2-3p
- hsa-miR-1261
- hsa-miR-491-3p
- hsa-miR-130b-3p
- hsa-miR-431-3p
- hsa-miR-875-3p
- hsa-miR-532-3p
- hsa-miR-4324
- hsa-miR-1297
- hsa-miR-26a-2-3p
- hsa-miR-675-3p
- hsa-miR-335-3p
- hsa-miR-92a-1-5p
- hsa-miR-301b-3p
- hsa-miR-511-5p
- hsa-miR-19b-1-5p
- hsa-miR-498-5p
- hsa-miR-4319
- hsa-miR-370-3p
- hsa-miR-593-3p
- hsa-miR-3145-3p
- hsa-miR-548a-5p
- hsa-miR-33a-3p
- hsa-miR-4465
- hsa-miR-518d-3p
- hsa-miR-569
- hsa-miR-4272
- hsa-miR-194-5p
- hsa-miR-1224-3p
- hsa-miR-218-1-3p
- hsa-miR-1272
- hsa-miR-212-3p
- hsa-miR-448
- hsa-miR-513a-3p
- hsa-miR-410-3p
- hsa-miR-518a-3p
- hsa-miR-382-3p
- hsa-miR-19a-3p
- hsa-miR-340-3p
- hsa-miR-192-3p
- hsa-miR-32-3p
- hsa-miR-656-3p
- hsa-miR-607
- hsa-miR-92b-3p
- hsa-miR-527
- hsa-miR-219a-1-3p
- hsa-miR-139-3p
- hsa-miR-492
- hsa-miR-202-3p
- hsa-miR-101-3p
- hsa-miR-4500
- hsa-miR-518e-3p
- hsa-miR-148b-3p
- hsa-miR-526a-5p
- hsa-miR-1202
- hsa-miR-520c-3p
- hsa-miR-3189-3p
- hsa-miR-125a-3p
- hsa-miR-3144-3p
- hsa-miR-764
- hsa-miR-554
- hsa-miR-367-3p
- hsa-miR-323b-3p
- hsa-miR-586
- hsa-miR-144-3p
- hsa-miR-517-5p
- hsa-miR-455-3p
- hsa-miR-25-3p
- hsa-miR-1305
- hsa-miR-495-3p
- hsa-miR-215-5p
- hsa-miR-568
- hsa-miR-507
- hsa-miR-2117
- hsa-miR-545-3p
- hsa-miR-519a-3p
- hsa-miR-522-3p
- hsa-miR-302d-3p
- hsa-miR-519c-3p
- hsa-miR-643
- hsa-miR-302b-3p
- hsa-miR-409-3p
- hsa-miR-1468-5p
- hsa-miR-450b-3p
- hsa-miR-654-3p
- hsa-miR-205-3p
- hsa-miR-1200
- hsa-miR-7-1-3p
- hsa-miR-891a-5p
- hsa-miR-1322
- hsa-miR-557
- hsa-miR-4458
- hsa-miR-578
- hsa-miR-329-3p
- hsa-miR-331-3p
- hsa-miR-590-3p
- hsa-miR-363-3p
- hsa-miR-26b-3p
- hsa-miR-4307
- hsa-miR-362-3p
- hsa-miR-125b-1-3p
- hsa-miR-7-2-3p
- hsa-miR-1251-5p
- hsa-miR-655-3p
